# ncRNA processing (GO:0034470)

Organism: Saccharomyces cerevisiae
Source: YeastEnrichr library GO Biological Process 2018
Set type: genes annotated to a Gene Ontology biological process

Genes (66):
BFR2, CEG1, CGR1, DIS3, DRS1, DSS1, EMG1, ENP1, ENP2, ERB1, ESF1, GLC7, GRC3, HAS1, HCA4, IMP3, IMP4, IPI1, IPI3, JJJ1, KRR1, LHP1, MOT1, MRT4, NGL2,
NOC3, NOC4, NOG1, NOP1, NOP14, NOP53, PAF1, POP1, PRP43, PTA1, RAT1, REA1, REX3, REX4, RIX1, RNT1, RPF1, RPP1, RPR2, RPS7A, RPS7B, RRP40, RRP42, RRP43, RRP46,
RVB2, SEN1, SMM1, SNM1, SQS1, SRD1, SSB1, SSB2, SSD1, SSZ1, STO1, SWM2, TGS1, TIF6, TMA64, XRN1
